Organism: Homo sapiens
Source: Probes & Drugs

Targets (10):
- GSK3A (glycogen synthase kinase 3 alpha): biochemical pActivity 7.12
- PIK3CD (phosphatidylinositol-4,5-bisphosphate 3-kinase catalytic subunit delta): inhibitor; biochemical pActivity 6.73
- CDC42BPG (CDC42 binding protein kinase gamma): inhibitor; biochemical pActivity 5.73
- STK16 (serine/threonine kinase 16): inhibitor; biochemical pActivity 5.72
- MYLK2 (myosin light chain kinase 2): inhibitor
- PIM1 (Pim-1 proto-oncogene, serine/threonine kinase): inhibitor; biochemical pActivity 5.89
- PIK3CA (phosphatidylinositol-4,5-bisphosphate 3-kinase catalytic subunit alpha): inhibitor; biochemical pActivity 6.61
- MAPK14 (mitogen-activated protein kinase 14): inhibitor; biochemical pActivity 5.79
- IRAK3 (interleukin 1 receptor associated kinase 3): inhibitor; biochemical pActivity 5.85
- GSK3B (glycogen synthase kinase 3 beta): biochemical pActivity 7.12

Compound: SB-708998
